# Palmoplantar Keratoderma and Erythrokeratoderma

Organism: Homo sapiens
Source: PanelApp Australia gene panels (green: diagnostic grade; amber: borderline; red: low evidence)

This panel was developed by VCGS. It has been compared against the Genomics England PanelApp Palmoplantar Keratoderma panel, and all discrepancies have been reviewed and resolved by VCGS and GHQ.

Genes on the panel (76):
- AAGAB (alpha and gamma adaptin binding protein): green, (monoallelic; Keratoderma, palmoplantar, punctate type IA (MIM#148600)) PMID:30451279 PMID:26608363
- ABHD5 (abhydrolase domain containing 5, lysophosphatidic acid acyltransferase): red, (biallelic; Chanarin-Dorfman syndrome (MIM#275630)) PMID:16181472
- ALOX12B (arachidonate 12-lipoxygenase, 12R type): green, (biallelic; Ichthyosis, congenital, autosomal recessive 2, MIM# 242100)
- ALOXE3 (arachidonate epidermal lipoxygenase 3): green, (unknown)
- AP1B1 (adaptor related protein complex 1 subunit beta 1): green, (biallelic; Ichthyosiform erythroderma, corneal involvement, and hearing loss MONDO:0009440)
- AP1S1 (adaptor related protein complex 1 subunit sigma 1): green, (biallelic; MEDNIK syndrome (MIM#609313)) PMID:19057675 PMID:23423674
- AQP5 (aquaporin 5): green, (unknown)
- ASPRV1 (aspartic peptidase retroviral like 1): green, (monoallelic; Ichthyosis, lamellar, autosomal dominant, MIM# 146750; palmoplantar keratoderma)
- CARD14 (caspase recruitment domain family member 14): green, (monoallelic; Pityriasis rubra pilaris (MIM#173200)) PMID:22703878 PMID:27760266
- CAST (calpastatin): green, (biallelic; Peeling skin with leukonychia, acral punctate keratoses, cheilitis, and knuckle pads (MIM#616295)) PMID:25683118 PMID:31392520
- CCDC91 (coiled-coil domain containing 91): amber, (monoallelic; Punctate palmoplantar keratoderma type III MONDO:0007047) PMID:38627542
- CDSN (corneodesmosin): green, (biallelic; Peeling skin syndrome 1	MIM#270300) PMID:23957618 PMID:22146835
- CERS3 (ceramide synthase 3): green, (biallelic; Ichthyosis, congenital, autosomal recessive 9 (MIM#615023)) PMID:23754960 PMID:30578701
- COL14A1 (collagen type XIV alpha 1 chain): red, (monoallelic; Punctate palmoplantar keratoderma type 1B, MONDO:0017675, COL14A1-related)
- CSTA (cystatin A): green, (biallelic; Peeling skin syndrome 4	#607936) PMID:23534700 PMID:21944047
- CTSC (cathepsin C): green, (biallelic; Papillon-Lefevre syndrome (MIM#245000)) PMID:11106356 PMID:32601924
- CYP4F22 (cytochrome P450 family 4 subfamily F member 22): amber, (biallelic; Ichthyosis, congenital, autosomal recessive 5 MIM#604777) PMID:16436457 PMID:18034255
- DSC2 (desmocollin 2): green, (unknown)
- DSG1 (desmoglein 1): green, (unknown)
- DSP (desmoplakin): green, (unknown)
- DUSP1 (dual specificity phosphatase 1): red, (both monoallelic and biallelic; Hereditary palmoplantar keratoderma, MONDO:0019272, DUSP1-related) PMID:40359362
- EBP (EBP cholestenol delta-isomerase): green, (x-linked; Chondrodysplasia punctata, X-linked dominant	302960) PMID:10391218 PMID:11038443
- EGFR (epidermal growth factor receptor): amber, (monoallelic; Wooly hair-palmoplantar keratoderma syndrome, MONDO:0014492; Acanthosis nigricans MONDO:0007035) PMID:41533385
- ELOVL4 (ELOVL fatty acid elongase 4): green, (monoallelic; Spinocerebellar ataxia 34, MIM#133190) PMID:26258735
- ENPP1 (ectonucleotide pyrophosphatase/phosphodiesterase 1): green, (monoallelic; Cole disease (MIM#615522)) PMID:24075184 PMID:32598042
- ERO1A (endoplasmic reticulum oxidoreductase 1 alpha): amber, (biallelic; Ichthyosis, keratoderma and bone fragility)
- FAM111B (FAM111 trypsin like peptidase B): green, (monoallelic; hereditary sclerosing poikiloderma with tendon and pulmonary involvement MONDO:0014310) PMID:24268661 PMID:26471370
- GJA1 (gap junction protein alpha 1): green, (monoallelic; Palmoplantar keratoderma with congenital alopecia, AD (MIM#104100); Erythrokeratodermia variabilis et progressiva 3, AD (MIM#617525)) PMID:25398053 PMID:25168385
- GJB2 (gap junction protein beta 2): green, (both monoallelic and biallelic; Bart-Pumphrey syndrome, MIM#149200; Deafness, autosomal dominant 3A, MIM#601544) PMID:11179004
- GJB3 (gap junction protein beta 3): green, (monoallelic; Erythrokeratodermia variabilis et progressiva 1, OMIM #133200) PMID:9843209 PMID:10798362
- GJB4 (gap junction protein beta 4): green, (unknown)
- GJB6 (gap junction protein beta 6): green, (monoallelic; Ectodermal dysplasia 2, Clouston type (MIM# 129500)) PMID:23219093 PMID:19416251
- JUP (junction plakoglobin): green, (biallelic; Naxos disease (MIM#601214)) PMID:10902626 PMID:20130592
- KANK2 (KN motif and ankyrin repeat domains 2): red, (biallelic; Palmoplantar keratoderma and woolly hair	(MIM#616099)) PMID:24671081
- KDSR (3-ketodihydrosphingosine reductase): green, (biallelic; Erythrokeratodermia variabilis et progressiva 4, MIM# 617526; severe thrombocytopaenia) PMID:28774589 PMID:30467204
- KLF4 (KLF transcription factor 4): green, (monoallelic; Hereditary palmoplantar keratoderma MONDO:0019272, KFL4-related) PMID:10431239
- KRT1 (keratin 1): green, (unknown)
- KRT10 (keratin 10): green, (unknown)
- KRT14 (keratin 14): green, (monoallelic; Naegeli-Franceschetti-Jadassohn syndrome (MIM#161000); Dermatopathia pigmentosa reticularis (MIM#125595)) PMID:31525823 PMID:16960809
- KRT16 (keratin 16): green, (monoallelic; Palmoplantar keratoderma, nonepidermolytic, focal (MIM#613000); Pachyonychia congenita 1 (MIM#167200)) PMID:8595410 PMID:10839714
- KRT17 (keratin 17): green, (monoallelic; Pachyonychia congenita 2 (MIM#167210)) PMID:31823354
- KRT2 (keratin 2): red, (monoallelic; Superficial epidermolytic ichthyosis (SEI) (MIM#146800)) PMID:22612346 PMID:26581228
- KRT32 (keratin 32): green, (monoallelic; Pityriasis rubra pilaris MONDO:0100017) PMID:39048559
- KRT6A (keratin 6A): green, (monoallelic; Pachyonychia congenita 3 (MIM#615726)) PMID:21326300
- KRT6B (keratin 6B): green, (monoallelic; Pachyonychia congenita 4 (MIM#615728)) PMID:31823354
- KRT6C (keratin 6C): green, (monoallelic; Palmoplantar keratoderma, nonepidermolytic, focal or diffuse (MIM#615735)) PMID:31823354
- KRT83 (keratin 83): red, (biallelic; Erythrokeratodermia variabilis et progressiva 5, MIM# 617756) PMID:27965375
- KRT9 (keratin 9): green, (monoallelic; Palmoplantar keratoderma, epidermolytic (MIM#144200)) PMID:31525823 PMID:29044727
- LORICRIN (loricrin cornified envelope precursor protein): green, (monoallelic; Vohwinkel syndrome with ichthyosis MIM#604117) PMID:11703298 PMID:9326323
- MBTPS2 (membrane bound transcription factor peptidase, site 2): green, (x-linked; Olmsted syndrome, X-linked	(MIM#300918); Keratosis follicularis spinulosa decalvans, X-linked (MIM#308800))
- NIPAL4 (NIPA like domain containing 4): green, (biallelic; Ichthyosis, congenital, autosomal recessive 6	(MIM#612281)) PMID:30578701
- NLRP1 (NLR family pyrin domain containing 1): green, (monoallelic; Palmoplantar carcinoma, multiple self-healing, OMIM # 615225)
- NSDHL (NAD(P) dependent 3-beta-hydroxysteroid dehydrogenase NSDHL): green, (x-linked; CHILD syndrome	(MIM#308050)) PMID:15689440 PMID:26459993
- PERP (p53 apoptosis effector related to PMP22): green, (both monoallelic and biallelic; Olmsted syndrome 2, MIM# 619208; Erythrokeratodermia variabilis et progressiva 7, MIM# 619209) PMID:31898316 PMID:30321533
- PKP1 (plakophilin 1): green, (monoallelic; Ectodermal dysplasia/skin fragility syndrome (MIM#604536)) PMID:32248567
- PNPLA1 (patatin like domain 1, omega-hydroxyceramide transacylase): green, (biallelic; Ichthyosis, congenital, autosomal recessive 10	(MIM#615024)) PMID:30578701
- POMP (proteasome maturation protein): green, (biallelic; Keratosis linearis with ichthyosis congenita and sclerosing keratoderma	(MIM#601952)) PMID:20226437 PMID:27503413
- RHBDF2 (rhomboid 5 homolog 2): green, (monoallelic; Tylosis with oesophageal cancer, MIM# 148500) PMID:22265016 PMID:22638770
- RSPO1 (R-spondin 1): green, (biallelic; Palmoplantar hyperkeratosis with squamous cell carcinoma of skin and sex reversal MIM#610644; Palmoplantar hyperkeratosis and true hermaphroditism MIM#610644) PMID:17041600 PMID:18085567
- SACK1G (scaffolding CK1 anchoring protein G): green, (biallelic; Hereditary palmoplantar keratoderma, MONDO:0019272, FAM83G-related) PMID:41384122 PMID:39449644
- SASH1 (SAM and SH3 domain containing 1): red, (biallelic; Dyschromatosis universalis hereditaria 1 (MIM#127500)) PMID:25315659
- SDR9C7 (short chain dehydrogenase/reductase family 9C member 7): green, (biallelic; Ichthyosis, congenital, autosomal recessive 13	(MIM#617574)) PMID:30578701 PMID:31633189
- SERPINA12 (serpin family A member 12): green, (biallelic; Hereditary palmoplantar keratoderma, Gamborg-Nielsen type, MONDO:0009489) PMID:40260945 PMID:40138372
- SERPINB7 (serpin family B member 7): green, (biallelic; Palmoplantar keratoderma, Nagashima type (MIM#615598)) PMID:24773080 PMID:24207119
- SLURP1 (secreted LY6/PLAUR domain containing 1): green, (both monoallelic and biallelic; Meleda disease (MIM#248300)) PMID:14674887 PMID:32157724
- SMARCAD1 (SNF2 related chromatin remodeling ATPase with DExD box 1): green, (monoallelic; Basan syndrome, MIM#129200; Huriez syndrome, OMIM #181600) PMID:26932190 PMID:24664640
- SNAP29 (synaptosome associated protein 29): green, (unknown)
- SPINK5 (serine peptidase inhibitor Kazal type 5): green, (biallelic; Netherton syndrome (MIM#256500)) PMID:11841556
- STS (steroid sulfatase): amber, (x-linked; Ichthyosis, X-linked	(MIM#308100))
- SULT2B1 (sulfotransferase family 2B member 1): amber, (biallelic; Ichthyosis, congenital, autosomal recessive 14	(MIM#617571)) PMID:28575648
- TAT (tyrosine aminotransferase): green, (biallelic; Tyrosinemia, type II (MIM#276600)) PMID:31799120 PMID:21145993
- TGM1 (transglutaminase 1): green, (biallelic; Ichthyosis, congenital, autosomal recessive 1	(MIM#242300)) PMID:19890349 PMID:24261627
- TRPM4 (transient receptor potential cation channel subfamily M member 4): amber, (monoallelic; Erythrokeratodermia variabilis et progressiva 6, MIM# 618531) PMID:30528822 PMID:36341417
- TRPV3 (transient receptor potential cation channel subfamily V member 3): green, (monoallelic; Olmsted syndrome, MIM# 614594) PMID:25285920 PMID:22405088
- TUFT1 (tuftelin 1): green, (biallelic; Woolly hair-skin fragility syndrome, MIM# 620415) PMID:36689522 PMID:37716648
- VPS33B (VPS33B late endosome and lysosome associated): green, (biallelic; Autosomal recessive keratoderma-ichthyosis-deafness (ARKID) syndrome) PMID:28017832 PMID:30561130

Parent terms: is a Dermatological disorders
